Organism: Homo sapiens
Source: Harmonizome dataset Reactome Pathways 2024
Set type: pathway
Association: protein-pathway associations from curated pathways
Measurement: association by literature curation

Genes (17):
- MBOAT7 (membrane bound acylglycerophosphatidylinositol O-acyltransferase MBOAT7)
- PLA2G10 (phospholipase A2 group X)
- PLA2G12A (phospholipase A2 group XIIA)
- PLA2G1B (phospholipase A2 group IB)
- PLA2G2A (phospholipase A2 group IIA)
- PLA2G2D (phospholipase A2 group IID)
- PLA2G2E (phospholipase A2 group IIE)
- PLA2G2F (phospholipase A2 group IIF)
- PLA2G4A (phospholipase A2 group IVA)
- PLA2G4C (phospholipase A2 group IVC)
- PLA2G4D (phospholipase A2 group IVD)
- PLA2G4E (phospholipase A2 group IVE)
- PLA2G4F (phospholipase A2 group IVF)
- PLA2G5 (phospholipase A2 group V)
- PLA2R1 (phospholipase A2 receptor 1)
- PLAAT3 (phospholipase A and acyltransferase 3)
- PLBD1 (phospholipase B domain containing 1)

Gene list: Acyl chain remodelling of PI
Link: https://reactome.org/PathwayBrowser/#/R-HSA-1482922
